Organism: Schizosaccharomyces pombe
Source: PomBase single-locus phenotype annotations

Genes whose perturbation gives this phenotype (2):
- mcm2 (MCM DNA helicase complex subunit Mcm2): mcm2-2a (amino_acid_mutation, Not assayed or wild type, Chromatin immunoprecipitation experiment) PMID:38479839
- pob3 (histone H2A-H2B chaperone, FACT complex subunit Pob3): pob3delta (deletion, Chromatin immunoprecipitation experiment) PMID:38479839

Phenotype: decreased histone H3-K9 trimethylation at centromere central core during vegetative growth
A cellular process phenotype observed in the vegetative growth phase of the life cycle in which the trimethylation of lysine at position 9 of histone H3 in the centromere central core occurs to a lower extent than normal.
Identifier: FYPO:0008185
Parent terms: is a decreased histone H3-K9 trimethylation at centromere during vegetative growth
